Organism: Mus musculus
Source: miEAA, miRTarBase mature

microRNAs (12):
- mmu-let-7e-5p
- mmu-miR-124-3p
- mmu-miR-135a-5p
- mmu-miR-135b-5p
- mmu-miR-15a-5p
- mmu-miR-181a-5p
- mmu-miR-1927
- mmu-miR-223-3p
- mmu-miR-297a-5p
- mmu-miR-541-5p
- mmu-miR-7b-5p
- mmu-miR-9-5p

microRNA set: Scd1
